Gene set: D-glucose import
Species: Homo sapiens
Database: Harmonizome dataset GO Biological Process Annotations 2025
Link: http://amigo.geneontology.org/amigo/term/GO:0046323
Set type: biological process
Association: gene-biological process associations from curated gene annotations
Measurement: association by literature curation

Genes (17):
- SLC2A1 (solute carrier family 2 member 1)
- ZDHHC7 (zDHHC palmitoyltransferase 7)
- SLC2A3 (solute carrier family 2 member 3)
- SLC2A14 (solute carrier family 2 member 14)
- SLC2A5 (solute carrier family 2 member 5)
- SLC2A11 (solute carrier family 2 member 11)
- SLC2A9 (solute carrier family 2 member 9)
- RAB4B (RAB4B, member RAS oncogene family)
- SORT1 (sortilin 1)
- SLC27A1 (solute carrier family 27 member 1)
- SLC2A4 (solute carrier family 2 member 4)
- HNF1A (HNF1 homeobox A)
- SLC27A4 (solute carrier family 27 member 4)
- DHRS7C (dehydrogenase/reductase 7C)
- TRARG1 (trafficking regulator of GLUT4 (SLC2A4) 1 (gene/pseudogene))
- SLC2A7 (solute carrier family 2 member 7)
- SLC2A2 (solute carrier family 2 member 2)
